Degradation of GABA
Rattus norvegicus, Reactome, Enrichment Map gene sets

Identifier: 10185757
Note: members projected from human orthologs

Genes (2):
Abat, Aldh5a1
